Organism: Homo sapiens
Source: Harmonizome dataset Guide to Pharmacology Chemical Ligands of Receptors
Set type: ligand (chemical)
Association: receptor-ligand (chemical) associations by expert curation
Measurement: association by literature curation

Genes (9):
CSF1R FLT1 FLT3 FLT4 KDR KIT PDGFRB RET TEK

Set: linifanib
Link: http://www.guidetopharmacology.org/GRAC/LigandDisplayForward?ligandId=5657
